Organism: Homo sapiens
Source: Harmonizome dataset PFOCR Pathway Figure Associations 2024
Set type: pathway
Association: protein-pathway associations extracted from figures in published literature
Measurement: association by literature curation

Genes (13):
CYFIP1, CTTN, STAM, UBB, IRS2, DOCK4, NEDD4, SHB, ABI2, DDR2, RAB7A, USP15, ABL2

Gene set: PMC2542903__F6
Proposed EphB2 signaling network (Pathway Figure Optical Character Recognition, )
Study: PMC2542903
Link: https://pfocr.wikipathways.org/figures/PMC2542903__F6.html
